Organism: Homo sapiens
Source: Enrichr library Rummagene kinases
Set type: gene sets mined from supplementary tables of open-access papers
Resource: https://rummagene.com/

Genes (43):
AKR7A2, AKR7A3, AKR7L, BCORL1, BRI3BP, C2CD4B, CGB1, CGB2, CGB3, CGB5, CGB7, CGB8, CHID1, CRYBB2, CTH, DIABLO, DLAT, DLG2, FICD, FKBP4, HFE, JAK3, LHB, MC1R, MDFI,
MRGPRE, MT1X, MT2A, MTERF4, NPEPPS, NPHP1, ODF2, OTUD7A, POPDC1, PROCR, RGS4, RNF5, SIGMAR1, SNX9, SORL1, TGFBR2, UBE2Q1, XPOT

Gene list: PMC3702285-cddis2013211x6.pdf-314-MAP3K9 MAP3K9
Study: PMC3702285
